positive regulation of neuron apoptotic process (GO:0043525)
Rattus norvegicus, miEAA, GO Annotations indirect mature

microRNAs (20):
rno-let-7i-5p, rno-miR-132-3p, rno-miR-133a-3p, rno-miR-133a-5p, rno-miR-141-3p, rno-miR-181a-5p, rno-miR-195-5p, rno-miR-200a-3p, rno-miR-203a-3p, rno-miR-21-5p, rno-miR-212-3p, rno-miR-221-3p, rno-miR-222-3p, rno-miR-24-3p, rno-miR-29a-3p, rno-miR-30a-5p, rno-miR-30b-5p, rno-miR-30c-5p, rno-miR-34a-5p, rno-miR-350
